# PUB1

Organism: Saccharomyces cerevisiae
Source: YeastEnrichr library PPI Hubs BioGRID 2018
Set type: interaction partners of the named gene

Genes (51):
AIR1, CDC28, DBP1, DEF1, DHH1, FRM2, GAR1, HCA4, HEK2, HHT1, HSP104, IML1, JHD2, KAP104, LHP1, LSM2, LSM4, MPT5, MYO1, NAB2, NAB3, NAB6, NAM7, NGR1, NPL3,
NRD1, NRP1, PAB1, POL2, PRE1, PUB1, PUF2, PUF3, PUF4, RIM1, RMP1, RPC82, SAM50, SBP1, SGN1, SMD3, SNF2, SSD1, STO1, SUP35, SWI1, TIF4631, TIF4632, TOM1, TUB1,
WHI3
